# SW48

Organism: Homo sapiens
Source: Enrichr library DepMap WG CRISPR Screens Sanger CellLines 2019
Set type: genes whose CRISPR knockout reduces the fitness of a cancer cell line
Resource: https://depmap.org/

Genes (372):
NOC4L, ZRANB2, PRCC, FAM50A, WDR46, H2AC12, AMD1, MLX, RASA4B, FNTB, RALBP1, BUD13, TSEN2, HMGN5, HYLS1, KRTAP12-4, SKA3, FBLIM1, MRE11, PFAS, NOP53, XAGE3, SMAD4, NOL11, SNRPC,
CHCHD3, RNF103-CHMP3, YIPF5, PDSS1, RNF168, PRKRIP1, CSDE1, VCF2, PPP4R3A, RBM28, TTC7A, EIF2B1, MRPL11, TPTE2, INO80B, UBA3, MDM2, MRPL45, PPIE, PDCD5, RFK, SDHB, FAM91A1, XRCC3, CDK12,
SMS, DIS3, PIK3CA, TTF1, PDE6H, ZNHIT1, HUWE1, MMAB, LCE5A, FERMT1, ILK, UQCRH, INTS12, BAP1, SDHD, WBP1, ZNF91, MMGT1, IGLON5, IL9R, ARL4A, ALG13, KIF14, NELFA, STK3,
BTBD7, PUM3, WDR74, SNAP23, UBE2D4, PINX1, NAE1, PPP3R1, ZNF98, ZNHIT6, DDX42, UBE2S, SPRR2G, TCEAL7, YAP1, SETD2, BCAP31, SPRR1B, CCNC, DNAJC9, MED12, TTC19, DSTN, NDE1, TIMM22,
HSP90B1, CEP192, C9orf78, DSG2, TPI1, TBC1D19, RFPL2, POLR1G, SLC25A5, TMSB4Y, RPN1, STIL, CIAO2A, YWHAE, ZNF486, VPS37A, PGK1, NT5C3A, TAS2R46, TFDP1, INTS5, KIAA1143, MRPS9, PTMA, OGDH,
ARHGAP11A, DHPS, HUS1, C2orf76, PGAM1, CKS2, ZNF181, SUCLA2, MMS19, ASH2L, TMEM258, POT1, FAR2, POLR1E, DEFB103B, MICOS10, POTED, NDUFAF2, SUZ12, TTF2, ME2, ELP6, LLPH, DYDC1, ACLY,
CRIPTO, YWHAZ, KAT5, CACYBP, SNX6, CASTOR3P, UBE2Q2, TAX1BP3, PSMC5, PSMG2, MYH9, CEP57L1, VPS72, NXT1, HYOU1, SLC25A38, SASS6, RBM48, RB1CC1, UPK3BL1, DAP, GTF3C3, TACC3, BRD2, CTNNB1,
COX7C, ZMAT5, MRPL10, RPN2, BAK1, DNAAF10, CYCS, VRK1, DEFB129, DNAJA1, C3orf38, CHORDC1, RUNX2, UROD, DENND10, E2F3, IFNL2, PAF1, SRPRB, CDIN1, RPL29, CCDC86, RPL26L1, MED29, AP1S2,
BCAP29, NELFE, POC1A, ARL1, MRPL57, COX20, KAT7, WDR83, ERCC6-PGBD3, CFL1, GTF2IRD2B, SUPT4H1, FTSJ3, RPRD1B, SHQ1, ISCA1, PRDX3, FAM168A, TAF2, USP8, TOMM20, SARNP, RTTN, PA2G4, GFER,
TAF13, MED26, GART, ACTR3C, ORC5, GOT2, DPPA3, TIMM29, PTMS, KRTAP5-3, GTF2H3, MIX23, PELO, VBP1, GTF2IRD2, NAMPT, ZNF705G, SURF6, PCM1, ASPM, FOXP2, ASNS, SRSF6, AKTIP, TADA2B,
EP300, SAT2, PNISR, HIGD2A, EGFR, ST3GAL6, CDAN1, KIAA2013, CEP55, ALG10B, GSTA5, USP7, GABPB1, UBE2N, UBE2W, SLC25A26, H2BC5, SOD2, RMI1, CDK4, NUDCD3, NDUFB10, TAF3, TCF7L2, RCN2,
TLK2, VPS16, ZNF90, GTF2H2, MRPL32, FURIN, TUBD1, FCGR1A, AHCY, POLR1D, C8orf44, CDCA5, YEATS4, S100A7A, PAGE5, USP36, CSNK2A3, GTF3C4, DPY30, RAD9A, IL18, ZNF141, CALM2, ID2, LGALS9,
DPAGT1, CCDC112, SC5D, METAP1, KRABD4, ZNF705D, MIMS1, PRR23D1, KRTAP5-8, BORA, ARFRP1, NOTCH2NLA, TAF5, CTAG1B, TRIM37, ING3, NUMA1, PFDN1, DDX51, H2AX, PFDN5, CSNK2A1, NDOR1, RNF8, CDK5RAP2,
CD8B, EIF4G1, SVBP, MRPL41, TRIM61, PPP1R15B, GTF3C5, SIGLEC8, CIT, RAET1G, TRAIP, WRN, NDUFA5, CYP3A43, TIMM10B, EEF1G, UMPS, OLA1, GMNN, ZNF285, SFSWAP, DNAJC19, MBNL1, STEEP1, ITGB5,
HIRA, TIMM17A, BNIP3, TEDC1, TAF8, DCLRE1B, NSMCE3, MUC20, FAM25A, PTP4A1, SMIM7, RPL22L1, DNAJB6, DPCD, SCGB1C1, UQCRB, PPP2CA, TMEM230, NSMCE4A, IGF1R, CENATAC, MRPS18A
